Competing endogenous RNAs (ceRNAs) regulate PTEN translation
Homo sapiens, Harmonizome dataset Reactome Pathways 2024

Link: https://reactome.org/PathwayBrowser/#/R-HSA-8948700
Set type: pathway
Association: protein-pathway associations from curated pathways
Measurement: association by literature curation

Genes (10):
MOV10 TNRC6C AGO1 AGO3 TNRC6B CNOT6L VAPA TNRC6A AGO2 AGO4
